microRNA set: AIRE
Species: Homo sapiens
Database: miEAA, miRTarBase mature

microRNAs (8):
hsa-miR-143-3p, hsa-miR-3688-5p, hsa-miR-409-5p, hsa-miR-4666a-5p, hsa-miR-4708-5p, hsa-miR-4770, hsa-miR-576-3p, hsa-miR-6088
